Organism: Homo sapiens
Source: TISSUES (Jensen lab), knowledge channel; confidence from 1 to 5
Aspect: BrendaTissueOBO

Genes annotated directly: confidence 4, UniProtKB-RC (192):
A8K854_HUMAN, AASDHPPT, ACADM, ACAT2, ACO2, ACP1, ACTB, ACTG1, ACTL6B, ACTR1A, ACTR1B, ACTR3, AFP, AHSG, AKR1B1, AKR7A2, ALB, ALDH2, ALDOA, APOA1, ARHGDIA, ARL3, ARPC2, ATIC, ATP5F1A,
ATP5F1B, ATP6V1E1, BLVRB, CALM1, CALM2, CALM3, CALR, CAPZA2, CAPZB, CAT, CBX1, CBX3, CCT2, CCT3, CCT5, CCT6A, CCT7, CDC42, CFL1, CKB, CNRIP1, COTL1, CRMP1, CRYM, CZIB,
DDAH1, DKFZP686D09174.1-001, DPYSL2, DPYSL3, DPYSL5, DSTN, DYNC1I2, ECH1, ECHS1, EEF2, EIF3I, EIF4A3, EIF5A, ENO1, ENO2, ERP29, ESD, FABP7, FH, FSCN1, FUBP1, GANAB, GAPDH, GATD3, GDI1,
GLUD1, GPD2, GRB2, GSTM2, GSTP1, H2BC14, HBG1, HBG2, HNRNPA2B1, HNRNPA3, HNRNPC, HNRNPH1, HNRNPH3, HNRNPK, HNRNPL, HSP90AA1, HSPA4, HSPA5, HSPA8, HSPA9, HSPD1, IDH1, IDH3A, IMMT, INA,
ITPA, LDHB, LGALS1, LMNB1, MAP1B, MDH1, MPST, NAGK, NDUFS1, NDUFS3, NME1, OXCT1, P4HB, PA2G4, PAFAH1B2, PARK7, PCBP1, PCMT1, PDIA3, PDXP, PEBP1, PGAM1, PGK1, PGLS, PHB1,
PITPNA, PKM, PPA1, PPIA, PPP2R1A, PRDX1, PRDX2, PRDX3, PRDX4, PRDX6, PRPS1, PRSS1, PSMA1, PSMA2, PSMA7, PSMB2, PSMB3, PSMB6, PSMC2, PSMC3, PSMD14, RACK1, RAN, RPSA, RUVBL1,
SELENBP1, SEPTIN11, SEPTIN2, SEPTIN5, SERPINA1, STIP1, STMN1, STRAP, SYNCRIP, TAGLN3, TARDBP, TCP1, TF, TIMM50, TMOD2, TMOD3, TOMM40, TPI1, TPM4, TTR, TUBA1A, TUBA1B, TUBA1C, TUBB2A, TUBB2B,
TUBB3, TUFM, TXN, TXNL1, UBA1, UBE2D2, UBE2N, UCHL1, UQCRC1, UQCRC2, VDAC1, VDAC2, VIM, WDR1, YWHAE, YWHAG, YWHAZ

Term: interstitial cell
The cells of the connective tissue of the ovary and testis (Leydig cells), which furnish the internal secretion of those structures.
Identifier: BTO:0004238
Parent terms: is a connective tissue
Child terms with annotated genes: interstitial cell of Cajal (192)
